Organism: Danio rerio
Source: Alliance of Genome Resources disease annotations
Evidence codes: IEA electronic annotation

Associated genes (1):
- bckdk: implicated via orthology, IEA based on BCKDK (Hsa), Bckdk (Mmu)

Disease: branched-chain keto acid dehydrogenase kinase deficiency
An amino acid metabolic disorder that is characterized by autism, epilepsy, intellectual disability, and reduced levels of branched-chain amino acids that has material basis in homozygous mutation in the branched chain keto acid dehydrogenase kinase gene (BCKDK) on chromosome 16p11.
Identifier: DOID:0090126
Synonyms: autism-epilepsy syndrome due to branched chain ketoacid dehydrogenase kinase deficiency; BCKDKD; BCKDK deficiency; BCKDK-RELATED CONDITION; BCKDK-RELATED DISORDERS
Parent terms: is a autosomal recessive disease; is a intellectual disability; is a autistic disorder; is a epilepsy; is a Metabolic Brain Diseases, Inborn; is a amino acid metabolic disorder
